Organism: Mus musculus
Source: miEAA, miRTarBase mature

microRNAs (1):
- mmu-miR-590-3p

microRNA set: Ddx4
